# PNO1

Organism: Homo sapiens
Source: miEAA, miRTarBase mature

microRNAs (35):
hsa-miR-3664-3p, hsa-miR-3613-3p, hsa-miR-4768-3p, hsa-miR-367-3p, hsa-miR-510-5p, hsa-miR-3160-3p, hsa-miR-607, hsa-miR-32-5p, hsa-miR-6884-5p, hsa-miR-2467-3p, hsa-miR-1305, hsa-miR-4487, hsa-miR-363-3p, hsa-miR-6499-3p, hsa-miR-92a-3p, hsa-miR-3612, hsa-miR-6511a-5p, hsa-miR-335-3p, hsa-miR-4762-5p, hsa-miR-4433a-3p, hsa-miR-650, hsa-miR-5588-3p, hsa-miR-500a-3p, hsa-miR-5186, hsa-miR-6507-3p,
hsa-miR-1827, hsa-miR-4695-5p, hsa-miR-25-3p, hsa-miR-558, hsa-miR-142-3p, hsa-miR-1910-3p, hsa-miR-485-5p, hsa-miR-17-3p, hsa-miR-186-3p, hsa-miR-92b-3p
